# aldehyde catabolic process

Organism: Saccharomyces cerevisiae S288C
Source: Gene Ontology annotations
Aspect: biological process
Evidence codes: IMP mutant phenotype

The chemical reactions and pathways resulting in the breakdown of aldehydes, any organic compound with the formula R-CH=O.

Genes annotated directly (1):
- HFD1 (hexadecenal dehydrogenase): involved in, IMP PMID:25545362

Further genes annotated to more specific terms (12):
- GLO1 (lactoylglutathione lyase GLO1)
- FDH1 (formate dehydrogenase (NAD+))
- GLO4 (hydroxyacylglutathione hydrolase GLO4)
- SFA1 (bifunctional alcohol dehydrogenase/S-(hydroxymethyl)glutathione dehydrogenase)
- HSP33 (glutathione-independent methylglyoxalase family protein)
- HSP32 (glutathione-independent methylglyoxalase family protein)
- AGX1 (alanine--glyoxylate transaminase)
- GOR1 (glyoxylate reductase)
- GLO2 (hydroxyacylglutathione hydrolase GLO2)
- YJL068C (S-formylglutathione hydrolase)
- SNO4 (glutathione-independent methylglyoxalase family protein)
- HSP31 (glutathione-independent methylglyoxalase)

Identifier: GO:0046185
Synonyms: aldehyde breakdown; aldehyde catabolism; aldehyde degradation
Parent terms: is a aldehyde metabolic process; is a catabolic process
Child terms with annotated genes: glyoxylate catabolic process (2); formaldehyde catabolic process (3); methylglyoxal catabolic process (7)
